Organism: Xenopus laevis
Source: Alliance of Genome Resources disease annotations
Evidence codes: IEA electronic annotation

Associated genes (1):
- egln1.S (egl-9 family hypoxia-inducible factor 1 S homeolog): implicated via orthology, IEA based on EGLN1 (Hsa)

Disease: familial erythrocytosis 3
A primary polycythemia that has material basis in heterozygous mutation in the EGLN1 gene on chromosome 1q42.
Identifier: DOID:0080338
Synonyms: ECYT3; EGLN1-RELATED CONDITION; GLRA2-RELATED CONDITION
Parent terms: is a autosomal dominant disease; is a primary polycythemia
